Organism: Mus musculus
Source: Alliance of Genome Resources disease annotations
Evidence codes: IEA electronic annotation

Associated genes (151):
- Ccl2: marker via orthology, IEA based on Ccl2 (Rno) | implicated via orthology, IEA based on CCL2 (Hsa)
- Fgg: implicated via orthology, IEA based on FGG (Hsa)
- Agtr2: implicated via orthology, IEA based on Agtr2 (Rno)
- Il1rn: implicated via orthology, IEA based on IL1RN (Hsa)
- Csf3 (colony stimulating factor 3 (granulocyte)): implicated via orthology, IEA based on CSF3 (Hsa)
- Gfap: marker via orthology, IEA based on GFAP (Hsa)
- Mmp2: marker via orthology, IEA based on MMP2 (Hsa), Mmp2 (Rno)
- Ccl12: implicated via orthology, IEA based on CCL2 (Hsa)
- H2-Eb1: implicated via orthology, IEA based on HLA-DRB1 (Hsa)
- Apod: marker via orthology, IEA based on Apod (Rno)
- Tnfrsf11b: marker via orthology, IEA based on TNFRSF11B (Hsa)
- Ace: implicated via orthology, IEA based on ACE (Hsa), Ace (Rno)
- Kif6: implicated via orthology, IEA based on KIF6 (Hsa)
- Sell: implicated via orthology, IEA based on SELL (Hsa)
- Bche: marker via orthology, IEA based on BCHE (Hsa)
- Nos2: marker via orthology, IEA based on Nos2 (Rno)
- Lcn2: marker via orthology, IEA based on LCN2 (Hsa)
- H2-Aa: implicated via orthology, IEA based on HLA-DQA1 (Hsa)
- Gas6: implicated via orthology, IEA based on GAS6 (Hsa)
- Gfra1 (glial cell line derived neurotrophic factor family receptor alpha 1): marker via orthology, IEA based on Gfra1 (Rno)
- Jak2: implicated via orthology, IEA based on Jak2 (Rno)
- Agxt2: implicated via orthology, IEA based on AGXT2 (Hsa)
- Il18: marker via orthology, IEA based on Il18 (Rno)
- Ascl1 (achaete-scute family bHLH transcription factor 1): implicated via orthology, IEA based on Ascl1 (Rno)
- Hdac1: marker via orthology, IEA based on Hdac1 (Rno)
- Cast (calpastatin): implicated via orthology, IEA based on Cast (Rno)
- Cd63: marker via orthology, IEA based on CD63 (Hsa)
- F12: implicated via orthology, IEA based on F12 (Hsa)
- Alb: marker via orthology, IEA based on ALB (Hsa)
- Itga2: implicated via orthology, IEA based on ITGA2 (Hsa)
- Pon2: implicated via orthology, IEA based on PON2 (Hsa)
- Serpine1: marker via orthology, IEA based on SERPINE1 (Hsa)
- Fabp2: implicated via orthology, IEA based on FABP2 (Hsa)
- Hp: marker via orthology, IEA based on HP (Hsa)
- Fcgr3: implicated via orthology, IEA based on FCGR2A (Hsa)
- Cyp11b1: implicated via orthology, IEA based on CYP11B2 (Hsa)
- Adamts2: implicated via orthology, IEA based on ADAMTS2 (Hsa)
- Nefl: marker via orthology, IEA based on NEFL (Hsa)
- Ntrk2: marker via orthology, IEA based on Ntrk2 (Rno)
- Ldlr: implicated via orthology, IEA based on LDLR (Hsa)
- Gpx3: marker via orthology, IEA based on GPX3 (Hsa)
- Gstm6: implicated via orthology, IEA based on GSTM1 (Hsa)
- Lif: marker via orthology, IEA based on LIF (Hsa), Lif (Rno)
- Hmgcr: implicated via orthology, IEA based on HMGCR (Hsa), Hmgcr (Rno)
- Nppa: implicated via orthology, IEA based on NPPA (Hsa)
- Adamts12: implicated via orthology, IEA based on ADAMTS12 (Hsa)
- Tgfa: implicated via orthology, IEA based on Tgfa (Rno)
- Cfh: marker via orthology, IEA based on Cfh (Rno)
- Cyp11b2: implicated via orthology, IEA based on CYP11B2 (Hsa)
- Scnn1a: implicated via orthology, IEA based on SCNN1A (Hsa)
- Il4ra: implicated via orthology, IEA based on IL4R (Hsa) | marker via orthology, IEA based on IL4R (Hsa)
- Vegfa: marker via orthology, IEA based on Vegfa (Rno)
- Proz: implicated via orthology, IEA based on PROZ (Hsa)
- Cspg4: marker via orthology, IEA based on Cspg4 (Rno)
- Prkcd: implicated via orthology, IEA based on Prkcd (Rno)
- Bdnf: marker via orthology, IEA based on Bdnf (Rno)
- Col4a2: implicated via orthology, IEA based on COL4A2 (Hsa)
- Rnls: implicated via orthology, IEA based on RNLS (Hsa)
- Pde5a: implicated via orthology, IEA based on Pde5a (Rno)
- Ndfip1: marker via orthology, IEA based on Ndfip1 (Rno)
- F2: implicated via orthology, IEA based on F2 (Hsa)
- Cd40: marker via orthology, IEA based on CD40 (Hsa)
- Ager: implicated via orthology, IEA based on Ager (Rno); IEA based on AGER (Hsa)
- Pla2g7: marker via orthology, IEA based on PLA2G7 (Hsa)
- Alox5ap: marker via orthology, IEA based on Alox5ap (Rno) | implicated via orthology, IEA based on ALOX5AP (Hsa)
- Tnf: implicated via orthology, IEA based on TNF (Hsa) | marker via orthology, IEA based on Tnf (Rno)
- Pak1: marker via orthology, IEA based on PAK1 (Hsa)
- Il10: marker via orthology, IEA based on Il10 (Rno) | implicated via orthology, IEA based on IL10 (Hsa), Il10 (Rno)
- Kng2 (kininogen 2): implicated via orthology, IEA based on KNG1 (Hsa)
- Erbb4: marker via orthology, IEA based on Erbb4 (Rno)
- Myh15: implicated via orthology, IEA based on MYH15 (Hsa)
- Vcam1: implicated via orthology, IEA based on VCAM1 (Hsa)
- Enpp1: implicated via orthology, IEA based on ENPP1 (Hsa)
- Ache: marker via orthology, IEA based on ACHE (Hsa)
- Retn: implicated via orthology, IEA based on RETN (Hsa)
- F8: marker via orthology, IEA based on F8 (Hsa)
- Mif: marker via orthology, IEA based on MIF (Hsa), Mif (Rno)
- Ndufc2: implicated via orthology, IEA based on NDUFC2 (Hsa); IEA based on Ndufc2 (Rno)
- Aldoc: marker via orthology, IEA based on ALDOC (Hsa)
- Gstm1: implicated via orthology, IEA based on GSTM1 (Hsa)
- Mmp9: marker via orthology, IEA based on Mmp9 (Rno) | implicated via orthology, IEA based on MMP9 (Hsa)
- Npy1r: implicated via orthology, IEA based on Npy1r (Rno)
- Itgb3: implicated via orthology, IEA based on ITGB3 (Hsa), Itgb3 (Rno)
- Hdac4: marker via orthology, IEA based on Hdac4 (Rno)
- Hdac2: marker via orthology, IEA based on HDAC2 (Hsa), Hdac2 (Rno)
- Gstm2: implicated via orthology, IEA based on GSTM1 (Hsa)
- Bmp4: implicated via orthology, IEA based on Bmp4 (Rno)
- Kng1: implicated via orthology, IEA based on KNG1 (Hsa)
- Pdgfra: marker via orthology, IEA based on Pdgfra (Rno)
- Ednra: implicated via orthology, IEA based on Ednra (Rno)
- Apoh: implicated via orthology, IEA based on APOH (Hsa)
- Pth: marker via orthology, IEA based on PTH (Hsa)
- Nos3: implicated via orthology, IEA based on NOS3 (Hsa) | marker via orthology, IEA based on Nos3 (Rno)
- Icam1 (intercellular adhesion molecule 1): implicated via orthology, IEA based on Icam1 (Rno)
- Mapk8: implicated via orthology, IEA based on Mapk8 (Rno)
- Mmp3: marker via orthology, IEA based on Mmp3 (Rno)
- Nr3c1: implicated via orthology, IEA based on Nr3c1 (Rno)
- Hmox1: implicated via orthology, IEA based on HMOX1 (Hsa)
- Hspa1b: implicated via orthology, IEA based on HSPA1B (Hsa)
- Src (src proto-oncogene, non-receptor tyrosine kinase): implicated via orthology, IEA based on Src (Rno)
- Mmp1a: implicated via orthology, IEA based on MMP1 (Hsa)
- Hgf: implicated via orthology, IEA based on Hgf (Rno)
- Timp1: marker via orthology, IEA based on Timp1 (Rno)
- Ephx2: implicated via orthology, IEA based on Ephx2 (Rno); IEA based on EPHX2 (Hsa)
- H2-Ab1: implicated via orthology, IEA based on HLA-DQB1 (Hsa)
- Pde4d (phosphodiesterase 4D, cAMP specific): marker via orthology, IEA based on Pde4d (Rno) | implicated via orthology, IEA based on PDE4D (Hsa)
- Ngf: implicated via orthology, IEA based on Ngf (Rno)
- Adipoq: marker via orthology, IEA based on ADIPOQ (Hsa)
- F13a1: implicated via orthology, IEA based on F13A1 (Hsa)
- S100b: marker via orthology, IEA based on S100B (Hsa), S100b (Rno)
- Kdr: implicated via orthology, IEA based on Kdr (Rno)
- Kl: implicated via orthology, IEA based on KL (Hsa)
- Angpt1: marker via orthology, IEA based on Angpt1 (Rno)
- Tlr4: marker via orthology, IEA based on TLR4 (Hsa)
- Mir494: marker via orthology, IEA based on MIR494 (Hsa)
- Ahsg: marker via orthology, IEA based on AHSG (Hsa)
- Gstm3: implicated via orthology, IEA based on GSTM1 (Hsa)
- Igf1r: implicated via orthology, IEA based on IGF1R (Hsa)
- Angpt2: marker via orthology, IEA based on Angpt2 (Rno)
- Ucp2 (uncoupling protein 2 (mitochondrial, proton carrier)): implicated via orthology, IEA based on UCP2 (Hsa)
- Nos1: implicated via orthology, IEA based on Nos1 (Rno)
- Ptgs2: implicated via orthology, IEA based on PTGS2 (Hsa)
- Ifng: marker via orthology, IEA based on IFNG (Hsa)
- Acan: implicated via orthology, IEA based on Acan (Rno)
- Adm: marker via orthology, IEA based on Adm (Rno)
- Cfhr4: marker via orthology, IEA based on Cfh (Rno)
- Il4: marker via orthology, IEA based on IL4 (Hsa)
- Casp3: marker via orthology, IEA based on Casp3 (Rno)
- Abcc8: implicated via orthology, IEA based on ABCC8 (Hsa)
- Mthfr: implicated via orthology, IEA based on MTHFR (Hsa)
- Nostrin: marker via orthology, IEA based on Nostrin (Rno)
- Fcgr2b: implicated via orthology, IEA based on FCGR2A (Hsa)
- Igf1: marker via orthology, IEA based on Igf1 (Rno); IEA based on IGF1 (Hsa)
- Col4a1: implicated via orthology, IEA based on COL4A1 (Hsa)
- Ppp1r15a: implicated via orthology, IEA based on Ppp1r15a (Rno)
- Thbd: marker via orthology, IEA based on THBD (Hsa)
- Nedd4l: marker via orthology, IEA based on Nedd4l (Rno)
- Avp: marker via orthology, IEA based on AVP (Hsa)
- Cxcl1: marker via orthology, IEA based on Cxcl1 (Rno)
- Casp2: marker via orthology, IEA based on Casp2 (Rno)
- Agt: implicated via orthology, IEA based on AGT (Hsa)
- Il6: implicated via orthology, IEA based on IL6 (Hsa)
- H2-Eb2: implicated via orthology, IEA based on HLA-DRB1 (Hsa)
- Tnni3: marker via orthology, IEA based on TNNI3 (Hsa)
- Ctnnb1: marker via orthology, IEA based on CTNNB1 (Hsa)
- Cd44: marker via orthology, IEA based on Cd44 (Rno)
- Esr2: implicated via orthology, IEA based on Esr2 (Rno)
- Mmp1b: implicated via orthology, IEA based on MMP1 (Hsa)
- Plat: marker via orthology, IEA based on PLAT (Hsa)
- Itga2b: implicated via orthology, IEA based on Itga2b (Rno)
- Fgb: implicated via orthology, IEA based on FGB (Hsa)

Further genes annotated to more specific terms (232):
Ndufa13, Phactr1, Sos1, F5, Bhmt, Epcam, Gsn, Rpl28, Egr4, Pdgfrb, Tpcn2, H2-Q7, Il15, Camk2a, Upp1, H2-Q10, Aif1, Mtor, C1qtnf6, Nr1h3, Igf2, Hspa4, Hamp, Gap43, Kcnn4,
Serping1, Dcx, Epn1, Grin1, H19, Parg, Gapdhrt2, Slc1a2, Casp9, Parp1, Sirt1, Slc2a1, Pon1, Cxcr3, Cldn5, H2-Q1, H2-M3, Cacna2d1, Grin3a, Cyp2r1, Mir145a, H2-K1, Ak1, Il13, Arrb2,
Il5, Anxa1, Dynll1, Aqp4, Mag, Ghrl, Npy, Nqo1, Bnip3l, Hdac9, Dicer1, Cbs, Grin3b, Calcrl, Eif2s1, A2m, Cd8a, Il1b, Xrcc1, Nfkbia, Grin2a, Cd86, Serpinf1, Bcan, Gapdhrt,
Pros1, Ptprz1, Prcp, Meis2, G6pd2, Cyp2e1, Tyms, Shh, Creb1, H2-M10.4, H2-Q8, Tomm40, Ngfr, Htra2, H2-D1, Gzmb, Kcnk6, H2-Q4, Hnf1a, Htr2b, Vim, Mapt, Brinp3, Itga9, Mtr,
Egr1, Itgam, Grpel1, Bnip3, Ang3, Mgp, Il7r, Myrf, Slc9a1, Adnp, Ctsb, Ang5, Cartpt, H2-M2, Tbxas1, Pdx1, Scn7a, Ppp2ca, C3, Tlr2, Ang4, Crtc1, H2-Q2, H2-Q6, Nfe2l2,
Tnfrsf1a, Ireb2, Has2, Gapdh, Ptgis, Notch3, Slc12a2, Atp2b2, Th, Gdnf, Calca, Lta, Hnmt, Smo, Arc, Hamp2, Egr2, Kalrn, Ephb2, Hif1a, Hdac5, Htra1, Nrg1, Fgf2, Mmp8,
Nod2, Gpnmb, Apoe, Mt3, Bax, Aifm1, Gch1, Ap2b1, Grin2b, Elane, Ifnb1, Adk, Cort, Mir210, Trem1, Pbx1, Sod1, Prkcg, Ang, Lipg, Nampt, Casp6, G6pdx, Mmp14, Crh,
Msi1, H2-T23, Snap91, Folh1, Park7, Glul, Mapk3, Rbfox3, Adora1, Ltc4s, Becn1, Nes, Ghsr, Apaf1, Ang6, H2-M10.2, Aldh2, Dnmt3a, Il2, Map2, Polb, H2-L, Rgma, Apob, Mapk1,
Bcl2, Crp, Fadd, Nae1, Ppp1r1b, Mdk, Ncam1, Ang2, Runx1, Rbp4, Tgfb1, Tslp, Apoa5, Bad, Pawr, Map3k5, H2-M10.1, Hvcn1, Lig3, Ercc6, Ogg1, Nox1, Cxcl10, Hmgb1, Slc6a1,
App, Irf4, Ace2, Crlf2, Epo, Gsk3b, F7

Disease: stroke
A cerebrovascular disease that is characterized by disruption of blood flow to the brain resulting in damage to brain cells due to a lack of oxygen.
Identifier: DOID:0051061
Synonyms: Acute Cerebrovascular Accident; acute cerebrovascular accidents; Acute Stroke; Acute Strokes; Apoplexy; Brain Vascular Accident
Parent terms: is a cerebrovascular disease
Child terms with annotated genes: ischemic stroke (6); brain infarction (276)
